EPX
Homo sapiens, Harmonizome dataset Pathway Commons Protein-Protein Interactions

eosinophil peroxidase. This gene is a member of the peroxidase gene family and is expressed in eosinophils. The encoded precursor protein is processed into covalently attached heavy and light chains to form the mature enzyme, which functions as an oxidant. The enzyme is released at sites of parasitic infection or allergen stimulation to mediate lysis of protozoa or parasitic worms. The gene is found in a cluster of three peroxidase genes at chromosome 17q23. Mutations in this gene result in eosinophil peroxidase deficiency. [provided by RefSeq, Sep 2009] (NCBI Entrez Gene Database, 8288)

Link: http://www.ncbi.nlm.nih.gov/gene/8288
Set type: interacting protein
Association: protein-protein associations from low-throughput or high-throughput protein-protein interaction data
Measurement: association by data aggregation

Genes (3):
- NCK1 (NCK adaptor protein 1)
- PIK3R1 (phosphoinositide-3-kinase regulatory subunit 1)
- PLCG1 (phospholipase C gamma 1)
